Pathway: AGAT deficiency pathway
Species: Rattus norvegicus
Database: Rat Genome Database Pathway Ontology annotations
Description: An autosomal recessive condition characterized by developmental delay and mental retardation due to defects in the GATM gene.
Identifier: PW:0002359
Synonyms: arginine:glycine amidinotransferase deficiency pathway
Parent terms: is a inborn error of amino acid metabolism pathway; is a neurodevelopmental disorder pathway
Evidence codes: ISO sequence orthology

Genes annotated directly: ISO from SMPDB (20):
Gamt, Arg1, Dao, Glud1, Rars2, Cps1, Prodh1, Ass1, Nos1, Aldh4a1, Asl, Gatm, Pycr2, Ckb, P4ha3, Got1, Slc25a15, Eprs1, Otc, Oat
